GO term: structural constituent of chromatin
Organism: Homo sapiens
Source: Gene Ontology annotations
Aspect: molecular function
Evidence codes: IBA biological aspect of ancestor; IDA direct assay; IEA electronic annotation; IMP mutant phenotype; ISS sequence or structural similarity; NAS non-traceable author statement; TAS traceable author statement
The action of a molecule that contributes to the structural integrity of chromatin.
Identifier: GO:0030527
Parent terms: is a structural molecule activity

Genes annotated directly (18):
- H2BC11 (H2B clustered histone 11): enables, IDA PMID:36435862; IEA; IBA
- MACROH2A1 (macroH2A.1 histone): enables, IDA (part of DNA repair; occurs in site of DNA damage) PMID:21211722; IEA; IBA
- H1-4 (H1.4 linker histone, cluster member): enables, IDA (part of chromosome condensation) PMID:33238161; IDA (part of chromosome condensation) PMID:35581345; IDA (part of chromosome condensation; occurs in heterochromatin) PMID:40240600; IEA
- H3C1 (H3 clustered histone 1): enables, IDA PMID:14718166; IDA PMID:20498094; IDA PMID:36435862; IEA; 1 more
- H4C1 (H4 clustered histone 1): enables, IDA PMID:14718166; IDA PMID:20498094; IDA PMID:36435862; IEA; 1 more
- H2AC4 (H2A clustered histone 4): enables, IDA PMID:36435862; IEA; IBA
- H3-4 (H3.4 histone, cluster member): enables, IMP PMID:20498094; IEA; IBA
- HMGA1 (high mobility group AT-hook 1): enables, TAS (has input RBP4; occurs in nucleus) PMID:19389484
- H1-1 (H1.1 linker histone, cluster member): enables, IDA PMID:11130728; IEA
- H1-8 (H1.8 linker histone): enables, ISS; IEA
- H1-0 (H1.0 linker histone): enables, IDA (part of chromosome condensation) PMID:33238161; IEA
- H2AP (H2A.P histone): enables, IBA
- LMNTD2 (lamin tail domain containing 2): enables, IBA
- H2BW1 (H2B.W histone 1): enables, IDA PMID:15475252; IDA PMID:16449661; IEA; IBA
- H2BC17 (H2B clustered histone 17): enables, NAS PMID:1768865; IEA; IBA
- H3-3A (H3.3 histone A): enables, IDA PMID:14718166; IEA; IBA
- H1-10 (H1.10 linker histone): enables, IDA (part of chromosome condensation) PMID:33238161; IEA
- H1-2 (H1.2 linker histone, cluster member): enables, IDA PMID:36435862; IDA (part of structural constituent of chromatin; occurs in heterochromatin) PMID:38530350; IEA

Genes annotated directly: enables, IEA; IBA (43):
- CENPA (centromere protein A)
- H2AB1 (H2A.B variant histone 1)
- H2AB2 (H2A.B variant histone 2)
- H2AC1 (H2A clustered histone 1)
- H2AC11 (H2A clustered histone 11)
- H2AC12 (H2A clustered histone 12)
- H2AC14 (H2A clustered histone 14)
- H2AC18 (H2A clustered histone 18)
- H2AC20 (H2A clustered histone 20)
- H2AC21 (H2A clustered histone 21)
- H2AC25 (H2A clustered histone 25)
- H2AC6 (H2A clustered histone 6)
- H2AC7 (H2A clustered histone 7)
- H2AJ (H2A.J histone)
- H2AL1Q (H2A.L variant histone 1Q)
- H2AL3 (H2A.L variant histone 3)
- H2AX (H2A.X variant histone)
- H2AZ1 (H2A.Z variant histone 1)
- H2AZ2 (H2A.Z variant histone 2)
- H2BC1 (H2B clustered histone 1)
- H2BC10 (H2B clustered histone 10)
- H2BC12 (H2B clustered histone 12)
- H2BC12L (H2B clustered histone 12 like)
- H2BC13 (H2B clustered histone 13)
- H2BC14 (H2B clustered histone 14)
- H2BC15 (H2B clustered histone 15)
- H2BC18 (H2B clustered histone 18)
- H2BC19P (H2B clustered histone 19, pseudogene)
- H2BC20P (H2B clustered histone 20, pseudogene)
- H2BC21 (H2B clustered histone 21)
- H2BC26 (H2B clustered histone 26)
- H2BC3 (H2B clustered histone 3)
- H2BC5 (H2B clustered histone 5)
- H2BC9 (H2B clustered histone 9)
- H2BK1 (H2B.K variant histone 1)
- H2BW2 (H2B.W histone 2)
- H3-5 (H3.5 histone)
- H3-7 (H3.7 histone (putative))
- H3C13 (H3 clustered histone 13)
- H3Y1 (H3.Y histone 1)
- H3Y2 (H3.Y histone 2)
- H4C7 (H4 clustered histone 7)
- MACROH2A2 (macroH2A.2 histone)

Genes annotated directly: enables, IEA (4):
H1-3, H1-5, H1-6, H2BN1
